Organism: Homo sapiens
Source: miEAA, miRWalk GO mature

microRNAs (23):
- hsa-miR-92a-3p
- hsa-miR-425-5p
- hsa-let-7b-5p
- hsa-miR-29b-3p
- hsa-miR-155-5p
- hsa-miR-194-5p
- hsa-miR-193b-3p
- hsa-miR-424-5p
- hsa-miR-569
- hsa-miR-143-3p
- hsa-miR-29a-3p
- hsa-let-7c-5p
- hsa-miR-26a-5p
- hsa-miR-29c-3p
- hsa-miR-9-5p
- hsa-miR-296-3p
- hsa-miR-369-5p
- hsa-miR-877-3p
- hsa-miR-18a-3p
- hsa-miR-149-5p
- hsa-miR-34a-5p
- hsa-miR-744-5p
- hsa-miR-101-3p

microRNA set: GO0044027 hypermethylation of cpg island
